Organism: Mus musculus
Source: Alliance of Genome Resources curated wild-type expression
Aspect: anatomical structure

Genes expressed here (74):
- Pax1 (paired box 1): (TS13, RNA in situ) PMID:8565834
- Fgf8 (fibroblast growth factor 8): (TS12, RNA in situ) PMID:7768185; (TS12, RNA in situ) PMID:22186731
- Ccnd1 (cyclin D1): (TS12, RNA in situ) PMID:9603423
- Prrx2 (paired related homeobox 2): (TS13, RT-PCR) PMID:17683524; (TS13, RNA in situ) PMID:17683524
- Dusp9 (dual specificity phosphatase 9): (TS13, RNA in situ) PMID:11988087
- Trh (thyrotropin releasing hormone): (TS13, RNA in situ) PMID:17683524; (TS13, RNA in situ) PMID:19896480; 1 more
- Ripk4 (receptor-interacting serine-threonine kinase 4): (TS12, RNA in situ) PMID:17328885
- Ism1 (isthmin 1, angiogenesis inhibitor): (TS13, RNA in situ) PMID:24675886
- Fut4 (fucosyltransferase 4): (TS13, immunohistochemistry) PMID:6113181
- Lemd3 (LEM domain containing 3): (TS12, RNA in situ) PMID:18697220
- Crabp2 (cellular retinoic acid binding protein II): (TS13, RNA in situ) PMID:1333403
- Pdx1 (pancreatic and duodenal homeobox 1): (TS13, immunohistochemistry) PMID:19913509; (TS13, RNA in situ) PMID:19913509; 1 more
- Fgfr1 (fibroblast growth factor receptor 1): (TS12, immunohistochemistry) PMID:15576401; (TS12, immunohistochemistry) PMID:10373120
- Foxa1 (forkhead box A1): (TS13, RNA in situ) PMID:12645927; (TS12, RNA in situ) PMID:8187630
- Bmp4 (bone morphogenetic protein 4): (TS13, RNA in situ) PMID:7915533
- Hkdc1 (hexokinase domain containing 1): (TS13, RNA in situ) PMID:19382941
- Plet1 (placenta expressed transcript 1): (TS13, RNA in situ) PMID:18195351
- Zbtb16 (zinc finger and BTB domain containing 16): (TS13, RNA in situ) PMID:7623123
- Nkx2-5 (NK2 homeobox 5): (TS13, RNA in situ) PMID:19035347; (TS13, RNA in situ) PMID:12297045
- Plpp3 (phospholipid phosphatase 3): (TS13, knock-in reporter) PMID:19123136
- Sox2 (SRY (sex determining region Y)-box 2): (TS13, immunohistochemistry) PMID:20484817
- Mcc (mutated in colorectal cancers): (TS13, knock-in reporter) PMID:22016184
- Shh (sonic hedgehog signaling molecule): (TS13, RNA in situ) PMID:16687132; (TS13, RNA in situ) PMID:23747598; 1 more
- Cyp26a1 (cytochrome P450, family 26, subfamily a, polypeptide 1): (TS13, RT-PCR) PMID:17683524; (TS13, RNA in situ) PMID:9250660
- Chst15 (carbohydrate sulfotransferase 15): (TS12, RNA in situ) PMID:17051481
- Ccnd2 (cyclin D2): (TS12, RNA in situ) PMID:9603423
- Shisa2 (shisa family member 2): (TS12, RNA in situ) PMID:16773659
- Hesx1 (homeobox gene expressed in ES cells): (TS12, RNA in situ) PMID:8939602; (TS13, RNA in situ) PMID:8565852
- Foxa2 (forkhead box A2): (TS13, RT-PCR) PMID:15576401; (TS12, RNA in situ) PMID:8187630; 9 more
- Cdx1 (caudal type homeobox 1): (TS13, RT-PCR) PMID:17683524
- Prdm1 (PR domain containing 1, with ZNF domain): (TS12, immunohistochemistry) PMID:12204275
- Gsc (goosecoid homeobox): (TS12, RNA in situ) PMID:24801048; (TS12, RNA in situ) PMID:9226455
- Rarb (retinoic acid receptor, beta): (TS13, RNA in situ) PMID:1849812; (TS13, RNA in situ) PMID:10842077; 2 more
- Pls3 (plastin 3 (T-isoform)): (TS13, immunohistochemistry) PMID:2686960
- Gsc2 (goosecoid homebox 2): (TS13, RNA in situ) PMID:9811927
- Krt19 (keratin 19): (TS13, knock-in reporter) PMID:11062258
- Lcp1 (lymphocyte cytosolic protein 1): (TS13, immunohistochemistry) PMID:2686960
- Hoxa1 (homeobox A1): (TS13, RNA in situ) PMID:21385575
- Pls1 (plastin 1 (I-isoform)): (TS13, immunohistochemistry) PMID:2686960
- Otx2 (orthodenticle homeobox 2): (TS13, RT-PCR) PMID:17683524; (TS13, RNA in situ) PMID:17683524
- Pax8 (paired box 8): (TS12, immunohistochemistry) PMID:37191061; (TS13, immunohistochemistry) PMID:37191061
- Pitx2 (paired-like homeodomain transcription factor 2): (TS13, RNA in situ) PMID:19382941
- Nkx2-1 (NK2 homeobox 1): (TS13, immunohistochemistry) PMID:15576401; (TS13, RT-PCR) PMID:15576401
- Fn1 (fibronectin 1): (TS12, RNA in situ) PMID:26845241; (TS12, RNA in situ) PMID:20807571; 1 more
- Fgfr4 (fibroblast growth factor receptor 4): (TS13, immunohistochemistry) PMID:15576401; (TS12, immunohistochemistry) PMID:15576401
- Nck2 (non-catalytic region of tyrosine kinase adaptor protein 2): (TS13, knock-in reporter) PMID:12808099
- Nkx2-6 (NK2 homeobox 6): (TS13, RNA in situ) PMID:12141427; (TS12, RNA in situ) PMID:9545560
- Isl1 (ISL1 transcription factor, LIM/homeodomain): (TS13, RNA in situ) PMID:21385575; (TS13, immunohistochemistry) PMID:21385575; 1 more
- Tbx1 (T-box 1): (TS13, knock-in reporter) PMID:19389367; (TS13, RT-PCR) PMID:17683524; 1 more
- Sall1 (spalt like transcription factor 1): (TS12, RNA in situ) PMID:11231076
- Nkx2-3 (NK2 homeobox 3): (TS12, RNA in situ) PMID:12141427; (TS13, RNA in situ) PMID:12141427
- Igf2 (insulin-like growth factor 2): (TS13, RNA in situ) PMID:1964408; (TS12, RNA in situ) PMID:1964408
- Alb (albumin): (TS13, immunohistochemistry) PMID:15576401; (TS13, RT-PCR) PMID:15576401
- Sox17 (SRY (sex determining region Y)-box 17): (TS13, RNA in situ) PMID:19913509; (TS12, RNA in situ) PMID:11973269; 3 more
- Pitx1 (paired-like homeodomain transcription factor 1): (TS12, RNA in situ) PMID:9226452; (TS13, RNA in situ) PMID:9226452
- Tle3 (transducin-like enhancer of split 3): (TS12, RNA in situ) PMID:20108349; (TS12, RNA in situ) PMID:8989517; 3 more
- Foxe1 (forkhead box E1): (TS13, RNA in situ) PMID:9214635
- Hs6st1 (heparan sulfate 6-O-sulfotransferase 1): (TS13, RNA in situ) PMID:15499561
- Onecut2 (one cut domain, family member 2): (TS13, RNA in situ) PMID:12971999
- Dkk1 (dickkopf WNT signaling pathway inhibitor 1): (TS13, RNA in situ) PMID:10495270; (TS13, RNA in situ) PMID:17127040; 1 more
- Foxd4 (forkhead box D4): (TS13, RNA in situ) PMID:8530406
- Ahnak (AHNAK nucleoprotein): (TS13, immunohistochemistry) PMID:14516657
- Bmp7 (bone morphogenetic protein 7): (TS13, RNA in situ) PMID:10079236
- Esrp1 (epithelial splicing regulatory protein 1): (TS12, RNA in situ) PMID:17328885; (TS13, RNA in situ) PMID:23233200
- Tgfb2 (transforming growth factor, beta 2): (TS12, RNA in situ) PMID:7687212
- Hoxb6 (homeobox B6): (TS13, RT-PCR) PMID:17683524
- Rhox4b (reproductive homeobox 4B): (TS13, RNA in situ) PMID:14648851
- Sfrp5 (secreted frizzled-related sequence protein 5): (TS13, RNA in situ) PMID:19382941; (TS13, RNA in situ) PMID:12972006; 1 more
- Kit (Kit proto-oncogene receptor tyrosine kinase): (TS13, RNA in situ) PMID:1699718
- Ccnd3 (cyclin D3): (TS12, RNA in situ) PMID:9603423
- Pyy (peptide YY): (TS12, RNA in situ) PMID:17683524; (TS13, RNA in situ) PMID:17683524; 1 more
- Hoxb1 (homeobox B1): (TS13, immunohistochemistry) PMID:21385575; (TS13, RNA in situ) PMID:1356009; 1 more
- Ankrd17 (ankyrin repeat domain 17): (TS13, knock-in reporter) PMID:11165478
- Ifitm3 (interferon induced transmembrane protein 3): (TS12, immunohistochemistry) PMID:23639725

Structure: foregut diverticulum endoderm
Identifier: EMAPA:16250
Parent terms: is a gut endoderm; part of foregut diverticulum
